Transcription factor: NFYC (nuclear transcription factor Y subunit gamma)
Species: Homo sapiens
Database: ChEA3 tissue library, muscle
Content: genes co-expressed with the factor in samples of this tissue

Co-expressed genes (300):
ACO2, SNTA1, SCMH1, TMOD1, GSTM4, CS, UQCRC1, SMARCD3, PRUNE1, PDHA1, SPAG7, BZW2, MFN2, ACTN2, MTFR1L, REPIN1, IMMT, PANK4, MYL3, ALDH4A1, DPF3, RBM38, PRDX2, SDHA, AIFM1,
KAT8, ECI1, GOT1, ACAD8, ENTREP1, COX5A, LDB3, NDUFA10, NECAB3, SMYD1, ZNF672, RASGRP2, FH, CAP2, RCSD1, KLHDC3, FAHD2B, NDUFV1, FOXRED1, IDH2, MED24, BCKDHA, HRC, ATP5F1B, MDH2,
SLC25A3, MTARC2, OGDH, UNC45B, JPH2, PNMT, TRAP1, UQCRC2, SYNGR2, CORO6, PICK1, PDK2, PTGES3L, PMF1, EEF1A2, ATP1B1, PPP1R3F, FAM78A, ECSIT, UCKL1, LGI4, DCAF5, DENND4B, IDH3B, NDUFS2,
DGLUCY, ROGDI, HMCES, PCIF1, KLC4, TLE5, EPHX2, DCAF11, TFEB, ATP5F1A, PTP4A3, FXR2, HAGH, AFG3L2, ZNF853, NDUFA8, CASZ1, MCRIP2, SLC25A4, MRS2, RBM24, TIMM44, CITED4, ACOT2, INPP5A,
SLC29A2, MAPKAPK2, MRPS25, GBA2, PRPF40B, FAAH, RNF5, ATG4D, RALGPS1, PTGES2, DLAT, BAG1, MDH1, FITM1, SFXN4, VDAC2, UQCC1, SOBP, MRPL38, SUOX, DMAC2, NDUFS8, DNAJA3, MOAP1, USP2,
CLUH, TMEM201, SIRT3, ECH1, GYG1, ANKRD9, CELSR2, DNAJB5, TMEM94, SLC25A11, FNTB, CYC1, MT-ND3, MRPL2, GMPR, ALAS1, SDR39U1, RILPL1, MIEF2, ANO8, GOT2, MRPL15, NMNAT3, ZNF76, USF2,
SMYD2, TLE2, NEURL2, POPDC3, PREP, USP19, RPAP1, PPIF, DBNDD2, ATPAF1, C6orf136, ATP5F1D, PLAAT1, DNAJC4, MIB2, VDAC3, MVB12B, ESRRA, GSTK1, RASL10B, FAHD2A, CAMK2B, CRY2, RMND5B, NUBP1,
C22orf39, SPEG, RNF123, ACSS2, NTF4, DHRS11, ATP5MC3, DELE1, SUCLG1, RILP, DCXR, NT5M, RAD23A, TNNC1, ENDOG, ARAF, TCEA3, GAMT, CCDC69, SAMM50, FBXW4, TARS3, SH3BGR, FXYD1, MTATP6P1,
EIF2B5, NDUFB9, MT-ND1, TACO1, DLD, SGF29, ASB2, C19orf47, NDUFS3, HADH, VWA7, COQ9, ACTR1B, PPP1R1A, ZNF710, NOAZFP, MAPKAPK3, UQCRFS1, OPLAH, ZNF784, FBRSL1, TMEM143, ACADVL, ACADS, GKAP1,
SLC25A23, OXA1L, COX5B, RCAN2, RPRD1B, SLC6A8, TARS2, SMPX, CRYAB, TNNI1, ADSS1, RTN2, IFNLR1, POLRMT, MYL2, MYO18A, AIMP2, FABP3, NNT, GATB, AMIGO1, SLC2A8, LSMEM2, WDTC1, FHL3,
RAVER2, CDIP1, TRPT1, HDAC11, CPT1B, CASKIN2, PGP, ATP5PO, SLC25A12, ADHFE1, RNF208, CHCHD10, RNF10, RNF31, MROH8, CLYBL, PCCB, MTX2, PPP1R16A, EIF3K, SYNPO2L, GYS1, ACSF2, NDRG2, ATP5MC1,
WNT11, SLC2A4, MAOB, RAF1, USP28, MEF2D, TRIM54, CRAT, TUFM, COX10, DNAJC11, ATP2A2, SLC25A42, AKAP1, CAND2, SMDT1, ORAI1, DCUN1D2, IKZF4, ESRRB, FOXJ2, HID1, BCAT2, DGAT1, UBAC1
